Organism: Homo sapiens
Source: CellMarker 2.0
Tissue: Esophagus
Condition: normal

Marker genes (77):
- ADAM28 (ADAM metallopeptidase domain 28): single-cell sequencing (PMID 29802404)
- ADM (adrenomedullin): single-cell sequencing (PMID 29802404)
- AGFG2 (ArfGAP with FG repeats 2): single-cell sequencing (PMID 29802404)
- APOBEC3A (apolipoprotein B mRNA editing enzyme catalytic subunit 3A): single-cell sequencing (PMID 29802404)
- ATP10B (ATPase phospholipid transporting 10B (putative)): single-cell sequencing (PMID 29802404)
- BAHD1 (bromo adjacent homology domain containing 1): single-cell sequencing (PMID 29802404)
- BLNK (B cell linker): single-cell sequencing (PMID 29802404)
- BMAL2 (basic helix-loop-helix ARNT like 2): single-cell sequencing (PMID 29802404)
- CACNB1 (calcium voltage-gated channel auxiliary subunit beta 1): single-cell sequencing (PMID 29802404)
- CALHM2 (calcium homeostasis modulator family member 2): single-cell sequencing (PMID 29802404)
- CDKN2A (cyclin dependent kinase inhibitor 2A): single-cell sequencing (PMID 29802404)
- CEACAM1 (CEA cell adhesion molecule 1): single-cell sequencing (PMID 29802404)
- CTSV (cathepsin V): single-cell sequencing (PMID 29802404)
- CYP2B7P (cytochrome P450 family 2 subfamily B member 7, pseudogene): single-cell sequencing (PMID 29802404)
- DUOX2 (dual oxidase 2): single-cell sequencing (PMID 29802404)
- DUOXA2 (dual oxidase maturation factor 2): single-cell sequencing (PMID 29802404)
- DUSP10 (dual specificity phosphatase 10): single-cell sequencing (PMID 29802404)
- DUSP5 (dual specificity phosphatase 5): single-cell sequencing (PMID 29802404)
- EPS8L1 (EPS8 signaling adaptor L1): single-cell sequencing (PMID 29802404)
- GAN (gigaxonin): single-cell sequencing (PMID 29802404)
- GBP4 (guanylate binding protein 4): single-cell sequencing (PMID 29802404)
- GDPD3 (glycerophosphodiester phosphodiesterase domain containing 3): single-cell sequencing (PMID 29802404)
- GIT2 (GIT ArfGAP 2): single-cell sequencing (PMID 29802404)
- GK (glycerol kinase): single-cell sequencing (PMID 29802404)
- GPR160 (G protein-coupled receptor 160): single-cell sequencing (PMID 29802404)
- GPRC5A (G protein-coupled receptor class C group 5 member A): single-cell sequencing (PMID 29802404)
- GPT2 (glutamic--pyruvic transaminase 2): single-cell sequencing (PMID 29802404)
- HDAC9 (histone deacetylase 9): single-cell sequencing (PMID 29802404)
- HOPX (HOP homeobox): single-cell sequencing (PMID 29802404)
- HTRA2 (HtrA serine peptidase 2): single-cell sequencing (PMID 29802404)
- IGF2BP2-AS1 (IGF2BP2 antisense RNA 1): single-cell sequencing (PMID 29802404)
- ISG15 (ISG15 ubiquitin like modifier): single-cell sequencing (PMID 29802404)
- KRT78 (keratin 78): single-cell sequencing (PMID 29802404)
- KYNU (kynureninase): single-cell sequencing (PMID 29802404)
- LINC01559 (long independently transcribed non-coding RNA 1559): single-cell sequencing (PMID 29802404)
- LIPH (lipase H): single-cell sequencing (PMID 29802404)
- MACC1 (MET transcriptional regulator MACC1): single-cell sequencing (PMID 29802404)
- MANSC1 (MANSC domain containing 1): single-cell sequencing (PMID 29802404)
- MBD6 (methyl-CpG binding domain protein 6): single-cell sequencing (PMID 29802404)
- MCPH1 (microcephalin 1): single-cell sequencing (PMID 29802404)
- MID2 (midline 2): single-cell sequencing (PMID 29802404)
- MNX1 (motor neuron and pancreas homeobox 1): single-cell sequencing (PMID 29802404)
- MUC21 (mucin 21, cell surface associated): single-cell sequencing (PMID 29802404)
- MUC3A (mucin 3A, cell surface associated): single-cell sequencing (PMID 29802404)
- NCCRP1 (NCCRP1, F-box associated domain containing): single-cell sequencing (PMID 29802404)
- NTHL1 (nth like DNA glycosylase 1): single-cell sequencing (PMID 29802404)
- NTN4 (netrin 4): single-cell sequencing (PMID 29802404)
- OAS1 (2'-5'-oligoadenylate synthetase 1): single-cell sequencing (PMID 29802404)
- PDE9A (phosphodiesterase 9A): single-cell sequencing (PMID 29802404)
- PDP1 (pyruvate dehydrogenase phosphatase catalytic subunit 1): single-cell sequencing (PMID 29802404)
- PDZK1IP1 (PDZK1 interacting protein 1): single-cell sequencing (PMID 29802404)
- PRSS22 (serine protease 22): single-cell sequencing (PMID 29802404)
- PRSS27 (serine protease 27): single-cell sequencing (PMID 29802404)
- PRSS8 (serine protease 8): single-cell sequencing (PMID 29802404)
- RNF103-CHMP3 (RNF103-CHMP3 readthrough): single-cell sequencing (PMID 29802404)
- S100A8 (S100 calcium binding protein A8): single-cell sequencing (PMID 29802404)
- SECTM1 (secreted and transmembrane 1): single-cell sequencing (PMID 29802404)
- SLC15A1 (solute carrier family 15 member 1): single-cell sequencing (PMID 29802404)
- SLC6A14 (solute carrier family 6 member 14): single-cell sequencing (PMID 29802404)
- SPNS2 (SPNS lysolipid transporter 2, sphingosine-1-phosphate): single-cell sequencing (PMID 29802404)
- SPRR2A (small proline rich protein 2A): single-cell sequencing (PMID 29802404)
- ST3GAL4 (ST3 beta-galactoside alpha-2,3-sialyltransferase 4): single-cell sequencing (PMID 29802404)
- STEAP4 (STEAP4 metalloreductase): single-cell sequencing (PMID 29802404)
- TBC1D2 (TBC1 domain family member 2): single-cell sequencing (PMID 29802404)
- TGM2 (transglutaminase 2): single-cell sequencing (PMID 29802404)
- TMPRSS11B (transmembrane serine protease 11B): single-cell sequencing (PMID 29802404)
- TMPRSS11D (transmembrane serine protease 11D): single-cell sequencing (PMID 29802404)
- TMPRSS11E (transmembrane serine protease 11E): single-cell sequencing (PMID 29802404)
- TOR1B (torsin family 1 member B): single-cell sequencing (PMID 29802404)
- USP6NL (USP6 N-terminal like): single-cell sequencing (PMID 29802404)
- VASN (vasorin): single-cell sequencing (PMID 29802404)
- VCPKMT (valosin containing protein lysine methyltransferase): single-cell sequencing (PMID 29802404)
- XDH (xanthine dehydrogenase): single-cell sequencing (PMID 29802404)
- YJU2 (YJU2 splicing factor homolog): reported as CCDC94; single-cell sequencing (PMID 29802404)
- ZFAND2A (zinc finger AN1-type containing 2A): single-cell sequencing (PMID 29802404)
- ZNF503-AS1 (ZNF503 antisense RNA 1): single-cell sequencing (PMID 29802404)
- ZNF710 (zinc finger protein 710): single-cell sequencing (PMID 29802404)

Cell type: Secretory progenitor cell, Esophagus
Papers: Tracing the temporal-spatial transcriptome landscapes of the human fetal digestive tract using single-cell RNA-sequencing. Nature cell biology 2018 (PMID 29802404)
